GO term: acetyltransferase activity
Species: Candida parapsilosis CDC317
Database: Gene Ontology annotations
Description: Catalysis of the transfer of an acetyl group to an acceptor molecule.
Identifier: GO:0016407
Synonyms: acetylase activity
Parent terms: is a acyltransferase activity, transferring groups other than amino-acyl groups
Child terms with annotated genes: N-acetyltransferase activity (8); O-acetyltransferase activity (1)
Aspect: molecular function
Evidence codes: IEA electronic annotation

Genes annotated directly (1):
- CPAR2_404210 (acetyltransferase): enables, IEA

Further genes annotated to more specific terms (9):
CPAR2_203640, HAT1, CPAR2_200440, CPAR2_203180, GCN5, ESA1, CPAR2_301830, RTT109, CPAR2_202100
